Organism: Homo sapiens
Source: LncTarD

Negatively regulated targets (1):
- MIR31 (microRNA 31): Colorectal cancer, sponge, chemoresistance(-); PMID 29115526

Regulator (lncRNA or gene): AC078922.1
